Transcription factor: ZNF662 (zinc finger protein 662)
Species: Homo sapiens
Database: DoRothEA, low-confidence levels D and E
Confidence scale: A (highest, curated) to E (lowest, predicted from motifs or co-expression)

Confidence E, positive mode of regulation (345):
FBXW8, TRIM45, HFM1, ZNF782, CYB5R5, PLEKHG4, RCOR3, ZNF606, RBM28, AHSA2P, TMEM67, UNK, IFT88, RBM25, SPEF2, ATXN3, CTPS2, HPS4, ZNF362, ZNF528, GOLGA8S, ZNF75A, MAU2, DELE1, ZNF251,
ALG10B, MKS1, SLC60A1, ANKMY1, NKTR, NFATC2IP, THAP6, BSN, CCDC39, GSAP, RIC3, STX11, ZNF26, NUMA1, ZNF84, AARSD1, PPIP5K2, IQCN, ZNF224, ITFG2, TTC8, PPIL2, RUFY2, TJAP1, ZNF500,
PGBD1, ZNF135, YTHDC2, FAM76A, FAIM, FRY, NR2C1, INTS6L, FAM76B, MSH5, LMLN, AADAT, MTX3, ABHD18, ANAPC5, DOP1A, SUN1, CYP2E1, TRPC1, ZNF7, PLAGL1, DHRS12, ZNF621, SNX15, SLC25A36,
MRE11, PAN3, ZNF302, COX19, TMEM168, DZANK1, FUS, NR2C2, HNRNPA1L2, TTC17, SMARCAD1, SETD6, ZNF578, ZNF491, ZNF439, GDAP1, SECISBP2, ATAD5, ANKAR, POLI, ZNF10, ZBED5, DNAH1, ZNF714, PON2,
XPA, DMTF1, CFAP44, TIA1, ERMARD, BRD9, ENDOV, ZNF839, PIAS3, LETMD1, ZNF43, WDR90, ZNF333, KMT5B, ZNF700, NBPF11, CARF, ZNF33A, YWHAG, CEP164, GOLGA8R, VPS36, NTN5, SEPSECS, ZC3H6,
MFSD8, SAPCD1, ZNF717, ANAPC4, ENOSF1, NBPF12, RTTN, C8orf44, COQ6, RANBP17, ZNF529, PAQR6, STRADA, UNC80, NHLRC3, VPS52, GTF2IRD2B, GATAD1, PHLDB1, SLC25A14, GPR173, MDC1, RBM45, HSD17B3, SRSF5,
ERVK3-1, RABL2A, ZNF440, ZNF345, TSC1, PARP6, SETDB1, ZNF736, CCDC180, RUSF1, KHNYN, GTF2IRD2, NEK3, GK5, INO80D, LY6G5B, PRDM5, RABL2B, ZNF660, RAB40A, C2CD5, MED23, FPGT-TNNI3K, SENP6, SETD4,
FKTN, MYSM1, ASPRV1, ZNF789, SCN11A, DCAF8, EDRF1, HHLA1, KHDC4, ZNF707, THEM4, NRDE2, ZBTB8A, RRAGB, SLC2A11, CNTRL, WDR11, ARMCX5, CYP46A1, ZMAT1, ANKRD36, EPX, GPATCH1, ZNF665, TSPOAP1,
ARMCX4, B4GALNT2, TCTN1, NSMCE4A, ACCS, DRC3, ANGEL2, TAS2R14, ARGLU1, LAS1L, EFHC1, TTC34, ZNF337, TSC2, ZNF418, ANKRD36B, GPALPP1, LRCH3, CCDC191, ALG13, AGAP4, HGSNAT, BBS4, LMF1, FSIP2,
METTL15, DHX35, BCLAF3, ZNF226, ZNF334, PEX1, MOK, NRBP2, SFPQ, EPM2AIP1, RELCH, NEIL1, ZNF530, UBAP1L, PAXBP1, KIAA1328, TTC14, ZNF641, ASAH2, CCNL2, PPT2-EGFL8, TRIM66, SLF2, LTO1, GSTA4,
ZNF618, IQCC, BBS2, TTC31, ERCC3, ZFYVE26, FXYD7, MTBP, RBM5, TMEM161B, QTGAL, PCBD2, PPWD1, ZNF793, EXOG, MLH3, NUDT6, ZNF300, ZNF518A, LIMA1, FZD6, SLC24A1, TMPRSS9, MMS22L, UPF3A,
ACBD6, DMAP1, TRDMT1, OSGEP, ZNF596, ZRANB2, NIPAL2, LUC7L2, CCDC14, TNRC6A, DIDO1, ANAPC2, LYPLAL1, TTLL3, ICA1L, SZT2, GABPB2, PDE6C, ZXDC, RNF170, CMTR1, AGK, ZDHHC6, MIX23, ZNF549,
METTL17, ALKBH6, SPPL2B, ZNF19, PSTK, EXOSC10, DDX17, TARBP1, GOLGA6L4, ALG9, PCBP1, LRIG2, TNRC6C, MAN2C1, TPH1, SENP7, C2orf92, GOLGA8A, LUC7L3, ZFP28, NUTM2D, L3MBTL1, SREK1, SPDYE5, ZNF519,
DDHD1, DCAF16, RBM26, CATSPERE, N4BP2L2, ZNF783, ZNF532, RAD51D, FAHD2A, CIRBP, ADAM11, GIGYF1, DZIP1L, EGFL8, ZNF445, DNMT3B, ECHDC2, PIGG, ZMYM1, EMC6
